KDM5A (lysine demethylase 5A) (part 3 of 4)
Homo sapiens, GTRD 20.06

Method: at least one ChIP-seq meta-cluster of the factor in the promoter, -1000 to +100 bp from the transcription start site

Bound genes, continued:
KIAA2013, KICS2, KIDINS220, KIF11, KIF14, KIF15, KIF18B, KIF1B, KIF1C, KIF20A, KIF20B, KIF21A, KIF22, KIF23, KIF23-AS1, KIF2C, KIF3B, KIF3C, KIF4A, KIF5B, KIF5C, KIF7, KIF9, KIFAP3, KIFBP,
KIFC1, KIFC2, KIFC3, KIN, KIRREL3, KIZ, KLC1, KLC2, KLC4, KLF11, KLF6, KLHDC10, KLHDC2, KLHDC3, KLHDC4, KLHDC8B, KLHDC9, KLHL11, KLHL12, KLHL18, KLHL20, KLHL22, KLHL24, KLHL26, KLHL27,
KLHL28, KLHL3, KLHL36, KLHL7, KLHL9, KLK4, KLRG1, KMT2A, KMT2B, KMT2D, KMT2E, KNL1, KNOP1, KNSTRN, KNTC1, KPNA1, KPNA2, KPNA3, KPNA6, KPNB1, KPNB1-DT, KPTN, KRABD2, KRABD3, KRABD4,
KRABD5, KRIT1, KRR1, KRT10, KRT10-AS1, KRT18, KRT222, KRT26, KRT35, KRT73, KRT8, KRT87P, KRT8P12, KRT8P22, KRT8P41, KRTAP12-3, KRTAP16-1, KRTAP5-14P, KRTAP5-5, KRTAP8-1, KRTCAP2, KSR1, KTI12, KXD1, KYAT1,
KYNU, L2HGDH, L3MBTL2, L3MBTL3, LACTB, LACTB2, LACTB2-AS1, LAIR1, LAMA2, LAMA4, LAMC2, LAMP1, LAMTOR1, LAMTOR2, LAMTOR3, LAMTOR4, LAMTOR5, LAMTOR5-AS1, LANCL1, LANCL2, LAP3, LAPTM4A, LARP1BP2, LARP4, LARP4B,
LARP7, LARS1, LARS2, LAS1L, LATS1, LAYN, LBHD1, LBR, LCA5L, LCDR, LCLAT1, LCMT1, LCMT1-AS1, LCMT2, LCORL, LDAF1, LDAH, LDB1, LDHB, LDHBP1, LEMD2, LEMD3, LENG8, LENG8-AS1, LENG9,
LEO1, LETM1, LETM2, LETMD1, LGALS8, LGALS8-AS1, LGMN, LHPP, LIAS, LIAT1, LIG1, LIG4, LIMD1, LIMS1, LIN37, LIN52, LIN54, LIN7C, LIN9, LINC00240, LINC00254, LINC00261, LINC00339, LINC00355, LINC00374,
LINC00452, LINC00467, LINC00471, LINC00523, LINC00574, LINC00612, LINC00635, LINC00652, LINC00662, LINC00664, LINC00665, LINC00667, LINC00680, LINC00690, LINC00847, LINC00851, LINC00853, LINC00862, LINC00863, LINC00898, LINC00917, LINC00964, LINC01115, LINC01116, LINC01121,
LINC01128, LINC01134, LINC01234, LINC01260, LINC01271, LINC01273, LINC01278, LINC01310, LINC01347, LINC01370, LINC01395, LINC01409, LINC01410, LINC01431, LINC01503, LINC01513, LINC01535, LINC01547, LINC01564, LINC01600, LINC01607, LINC01635, LINC01772, LINC01775, LINC01781,
LINC01810, LINC01833, LINC01837, LINC01852, LINC01902, LINC01956, LINC01960, LINC01964, LINC01970, LINC02018, LINC02040, LINC02048, LINC02068, LINC02166, LINC02168, LINC02186, LINC02226, LINC02236, LINC02259, LINC02268, LINC02400, LINC02401, LINC02432, LINC02453, LINC02482,
LINC02552, LINC02569, LINC02614, LINC02615, LINC02722, LINC02772, LINC02851, LINC02868, LINC02944, LINC02955, LINC02987, LINC02997, LINC03002, LINC03009, LINC03011, LINC03014, LINC03050, LINC03052, LINC03100, LINGO2, LINS1, LIPE, LIPH, LIPT1, LIPT2,
LIPT2-AS1, LIX1L-AS1, LL0XNC01-250H12.3, LLGL1, LLGL2, LLPH, LLPH-DT, LMAN1, LMAN2, LMAN2L, LMBRD1, LMBRD2, LMF1, LMF2, LMLN, LMNA, LMNB2, LMNTD1, LMTK2, LMTK3, LNCATV, LNCOC1, LNP1, LNPK, LOC100130612,
LOC100288637, LOC100420803, LOC100421674, LOC100505942, LOC100507053, LOC100507250, LOC100996437, LOC100996660, LOC101926907, LOC101927344, LOC101927468, LOC101927572, LOC101927687, LOC101928009, LOC101928053, LOC101928401, LOC101929053, LOC101929408, LOC101929566, LOC101929609, LOC101929657, LOC102546299, LOC102723413, LOC102724023, LOC102724087,
LOC105370532, LOC105371083, LOC105372165, LOC105372209, LOC105372295, LOC105372321, LOC105372430, LOC105372480, LOC105372988, LOC105373496, LOC105373525, LOC105374768, LOC105374796, LOC105375743, LOC105375861, LOC105375878, LOC105377134, LOC105378333, LOC107984643, LOC107985020, LOC107985532, LOC107987282, LOC122526780, LOC124900193, LOC124900339,
LOC124900372, LOC124900435, LOC124900637, LOC124901048, LOC124901355, LOC124901405, LOC124901524, LOC124902280, LOC124902453, LOC124902595, LOC124902769, LOC124903031, LOC124903629, LOC124903667, LOC124903770, LOC124903931, LOC124904039, LOC124904154, LOC124904695, LOC124904890, LOC124904917, LOC124905012, LOC124905013, LOC124905171, LOC124906195,
LOC124907725, LOC124909376, LOC127814295, LOC283038, LOC403312, LOC644456, LONP1, LONP2, LPAR6, LPCAT4, LPIN3, LPXN, LRBA, LRCH1, LRCH3, LRCH4, LRFN4, LRGUK, LRIF1, LRIG2, LRIG2-DT, LRIG3, LRIG3-DT, LRMDA, LRP1,
LRP10, LRP3, LRP4-AS1, LRPAP1, LRPPRC, LRR1, LRRC1, LRRC14, LRRC23, LRRC27, LRRC28, LRRC37A15P, LRRC37A3, LRRC37A5P, LRRC40, LRRC41, LRRC45, LRRC46, LRRC47, LRRC49, LRRC51, LRRC52-AS1, LRRC57, LRRC58, LRRC59,
LRRC61, LRRC8A, LRRC8C, LRRC8D, LRRFIP1, LRRFIP2, LRRIQ1, LRRIQ3, LRSAM1, LRWD1, LSG1, LSM1, LSM10, LSM11, LSM14A, LSM14B, LSM2, LSM3, LSM4, LSM5, LSM6, LSM7, LSM8, LTA4H, LTAP1,
LTB4R2, LTBP1, LTBP3, LTBP4, LTK, LTN1, LTO1, LTV1, LUC7L, LUC7L2, LUC7L3, LYAR, LYLDT1, LYPD1, LYPD5, LYPLA2, LYPLAL1, LYPLAL1-DT, LYRM1, LYRM2, LYRM4, LYRM7, LYSET, LYSMD1, LYSMD3,
LYST, LZIC, LZTFL1, LZTR1, M6PR, MACC1, MACO1, MACROD1, MACROH2A1, MAD1L1, MAD2L1, MAD2L1BP, MADCAM1, MADD, MAEA, MAF1, MAFG, MAGED1, MAGEF1, MAGI1, MAGOH, MAGOH-DT, MAGOHB, MAGT1, MAHAC,
MAIP1, MAK16, MALSU1, MALT1, MAML1, MAML3, MAN1A2, MAN1B1, MAN1B1-DT, MAN1C1, MAN2A1, MAN2B1, MAN2C1, MANBAL, MANEA-DT, MANF, MANSC1, MAP1LC3B, MAP1S, MAP2, MAP2K1, MAP2K2, MAP2K4, MAP2K4P1, MAP2K5,
MAP2K5-DT, MAP3K10, MAP3K11, MAP3K12, MAP3K13, MAP3K2, MAP3K20, MAP3K3, MAP3K4, MAP3K4-AS1, MAP3K7, MAP4, MAP4K1, MAP4K3, MAP4K3-DT, MAP4K4, MAP4K5, MAP7-AS1, MAP7D1, MAP9, MAPDA, MAPK10, MAPK14, MAPK1IP1L, MAPK6,
MAPK6-DT, MAPK7, MAPK8IP3, MAPKAP1, MAPKAPK5, MAPKAPK5-AS1, MAPKBP1, MAPRE2, MARCHF10, MARCHF5, MARCHF7, MARCHF8, MARF1, MARK3, MARK4, MARS1, MARS2, MARVELD1, MASTL, MAT1A, MAT2B, MATCAP2, MATN1, MATR3, MAU2,
MAVS, MAX, MAZ, MBD1, MBD2, MBD3, MBD3L1, MBD4, MBD5, MBD6, MBIP, MBLAC1, MBLAC2, MBOAT7, MBTD1, MBTPS1, MBTPS2, MCAT, MCC, MCCC1, MCCC2, MCEE, MCF2L, MCF2L2, MCFD2,
MCM10, MCM2, MCM3, MCM3AP, MCM4, MCM5, MCM6, MCM7, MCM8, MCM8-AS1, MCM9, MCMBP, MCMDC2, MCOLN1, MCPH1, MCPH1-DT, MCRIP1, MCRIP2, MCRS1, MCTS1, MCTS2, MDC1, MDH1, MDH1B, MDH2,
MDM4, MDN1, MDP1, MEA1, MECOM, MECR, MED1, MED10, MED11, MED13, MED13L, MED14, MED15, MED16, MED17, MED18, MED19, MED20, MED21, MED22, MED23, MED24, MED25, MED26, MED27,
MED28, MED28-DT, MED29, MED30, MED31, MED4, MED6, MED7, MED8, MED9, MEF2A, MEF2C, MEF2C-AS1, MEGF8, MEIOB, MEIS1, MEIS2, MELK, MEMO1, MEN1, MEOX1, MEPCE, MERTK, MESD, MEST,
MET, METAP1, METAP1D, METAP2, Metazoa_SRP, METTL1, METTL13, METTL14, METTL14-DT, METTL15, METTL16, METTL17, METTL18, METTL22, METTL23, METTL25, METTL25B, METTL26, METTL2A, METTL2B, METTL3, METTL4, METTL5, METTL5P3, METTL6,
METTL8, METTL9, MEX3A, MEX3B, MFAP1, MFAP3, MFF, MFF-DT, MFGE8, MFN1, MFN2, MFSD1, MFSD11, MFSD12, MFSD8, MGAT1, MGAT2, MGME1, MGRN1, MGST3, MHENCR, MIA3, MIATNB, MIB1, MIB2,
MICA, MICB, MICOS13, MICU1, MICU2, MIDEAS, MIEF1, MIEF2, MIEN1, MIER1, MIER3, MIF, MIF4GD, MIF4GD-DT, MIGA1, MIGA2, MILIP, MIMS1, MINAR2, MINCR, MINDY1, MINDY2, MINDY2-DT, MINDY3, MINPP1,
MIOS, MIPEP, MIPEPP3, MIR1289-1, MIR1290, MIR1302-3, MIR1537, MIR1538, MIR191, MIR193BHG, MIR2113HG, MIR22HG, MIR301B, MIR30E, MIR3124, MIR3143, MIR3153, MIR3157, MIR3181, MIR320A, MIR3613, MIR3651, MIR3661, MIR3678, MIR378H,
MIR3912, MIR3913-1, MIR3928, MIR3939, MIR4258, MIR4320, MIR4323, MIR4434, MIR4449, MIR4453HG, MIR4477A, MIR4479, MIR4482, MIR4486, MIR4491, MIR4504, MIR4512, MIR4515, MIR4519, MIR4522, MIR4638, MIR4664, MIR4672, MIR4715, MIR4725,
MIR4727, MIR4733, MIR4733HG, MIR4754, MIR4757, MIR4999, MIR5087, MIR5091, MIR5188, MIR548AL, MIR548AW, MIR548X2, MIR5588, MIR569, MIR5787, MIR616, MIR638, MIR6503, MIR670, MIR6781, MIR6790, MIR6853, MIR762HG, MIR7850, MIR8064,
MIR8081, MIR933, MIR95, MIRLET7I, MIS12, MIS18A, MIS18BP1, MISFA, MISO1, MITD1, MITF, MIX23, MKKS, MKLN1, MKLN1-AS, MKRN1, MKRN2, MKRN3, MKS1, MLC1, MLEC, MLF1, MLF1-DT, MLH1, MLH3,
MLKL, MLLT1, MLLT6, MLST8, MLX, MLYCD, MMAB, MMACHC, MMADHC, MMADHC-DT, MMP28, MMRN2, MMS19, MMS22L, MMUT, MNAT1, MND1, MNS1, MNT, MNX1, MOAP1, MOB1A, MOB3A, MOB4, MOCS1,
MOCS3, MOGS, MOK, MON1A, MON1B, MON2, MORC2, MORC3, MORF4L1, MORF4L2, MORN1, MORN2, MORN3, MORN4, MORN5, MOSMO, MOSPD1, MOSPD2, MOSPD3, MOV10L1, MPC2, MPDU1, MPDU1-AS1, MPHOSPH10, MPHOSPH6,
MPHOSPH9, MPI, MPLKIP, MPP4, MPRIP, MPV17, MPV17L, MPV17L2, MPZL3, MRE11, MRFAP1, MRFAP1L1, MRFAP1L2, MRM1, MRM2, MRM3, MRNIP, MRNIP-DT, MRO, MROH1, MROH7, MROH8, MRPL1, MRPL10, MRPL11,
MRPL12, MRPL13, MRPL15, MRPL16, MRPL17, MRPL18, MRPL19, MRPL2, MRPL20, MRPL20-AS1, MRPL21, MRPL22, MRPL24, MRPL27, MRPL28, MRPL3, MRPL30, MRPL32, MRPL33, MRPL34, MRPL35, MRPL36, MRPL37, MRPL38, MRPL39,
MRPL4, MRPL40, MRPL42, MRPL43, MRPL44, MRPL46, MRPL47, MRPL48, MRPL49, MRPL50, MRPL51, MRPL52, MRPL53, MRPL54, MRPL55, MRPL57, MRPL57P1, MRPL58, MRPL9, MRPS10, MRPS11, MRPS12, MRPS14, MRPS15, MRPS16,
MRPS17, MRPS18A, MRPS18B, MRPS18C, MRPS2, MRPS21, MRPS22, MRPS23, MRPS24, MRPS25, MRPS26, MRPS27, MRPS28, MRPS30, MRPS30-DT, MRPS31, MRPS31P5, MRPS33, MRPS34, MRPS35, MRPS5, MRPS6P1, MRPS7, MRPS9, MRRF,
MRS2, MRTFA, MRTFB, MRTO4, MSANTD2, MSANTD2-AS1, MSANTD4, MSH2, MSH3, MSH5, MSH5-SAPCD1, MSH6, MSL3, MSL3P1, MSMO1, MSRA, MST1, MST1L, MSTO1, MT-ATP6, MT-CO1, MT-CO2, MT-CO3, MT-CYB, MT-ND1,
MT-ND3, MT-ND4, MT-ND4L, MT-ND5, MT-ND6, MT-RNR1, MT-RNR2, MT-TA, MT-TC, MT-TD, MT-TE, MT-TF, MT-TG, MT-TH, MT-TL1, MT-TL2, MT-TN, MT-TP, MT-TQ, MT-TR, MT-TS2, MT-TT, MT-TV, MT-TW, MT-TY,
MT1B, MT1G, MTA2, MTATP6P16, MTBP, MTCH1, MTCH2, MTCL2, MTCO2P25, MTCO3P12, MTCO3P38, MTCP1, MTCYBP14, MTCYBP44, MTDH, MTERF1, MTERF2, MTERF4, MTF1, MTF2, MTFMT, MTFR1L, MTFR2, MTG1, MTG2,
MTHFD2L, MTHFR, MTHFSD, MTIF2, MTIF3, MTLN, MTM1, MTMR1, MTMR10, MTMR12, MTMR14, MTMR2, MTMR4, MTMR9, MTNAP1, MTND1P15, MTND2P16, MTND5P1, MTO1, MTOR, MTPAP, MTPN, MTR, MTRES1, MTREX,
MTRF1, MTRFR, MTRR, MTTP, MTX1, MTX2, MTX3, MUL1, MUS81, MUTYH, MVB12A, MVD, MVK, MVP, MXD1, MXD3, MXD4, MXI1, MYB, MYBBP1A, MYBL1, MYCBP, MYCL, MYCNOS, MYDGF,
MYEOV, MYG1, MYH11, MYL12-AS1, MYL12A, MYL12B, MYL3, MYL5, MYL6, MYL6B, MYL6B-AS1, MYNN, MYO10, MYO15B, MYO19, MYO1E, MYO1F, MYO5A, MYO5C, MYO9A, MYO9B, MYOCD, MYOF, MYOM3, MYORG,
MYPOP, MYSM1, MYT1L, MZF1, MZT1, MZT2A, MZT2B, N4BP1, N4BP2L2, NAA15, NAA16, NAA20, NAA25, NAA30, NAA35, NAA38, NAA40, NAA50, NAA60, NAA80, NAALADL2, NAB2, NABP2, NACA, NACC1,
NADK, NAF1, NAGK, NAGPA, NAGPA-AS1, NAIF1, NANP, NANS, NAP1L1, NAP1L4, NAPA, NAPB, NAPEPLD, NAPG, NARF, NARF-AS2, NARS1, NAT1, NAT10, NAT9, NAV1, NAV2, NAXD, NBAS, NBEA,
NBN, NBPF1, NBPF11, NBPF12, NBPF25P, NBR1, NBR2, NCAPD2, NCAPD3, NCAPG, NCAPG2, NCAPH, NCAPH2, NCBP1, NCBP2, NCBP2AS2, NCBP3, NCDN, NCEH1, NCK1, NCK1-DT, NCKIPSD, NCLN, NCOA1, NCOA2,
NCOA3, NCOA4, NCOA5, NCOA7, NCOR1, NCOR2, NCSTN, NDC1, NDC80, NDE1, NDEL1, NDOR1, NDRG2, NDST2, NDUFA10, NDUFA11, NDUFA12, NDUFA13, NDUFA2, NDUFA3, NDUFA5, NDUFA6, NDUFA6-DT, NDUFA7, NDUFA8,
NDUFA9, NDUFAB1, NDUFAF1, NDUFAF2, NDUFAF3, NDUFAF4, NDUFAF5, NDUFAF6, NDUFAF7, NDUFAF8, NDUFB1, NDUFB10, NDUFB2, NDUFB3, NDUFB5, NDUFB6, NDUFB7, NDUFB8, NDUFB9, NDUFC1, NDUFC2, NDUFC2-KCTD14, NDUFS1, NDUFS2, NDUFS3,
NDUFS4, NDUFS5, NDUFS6, NDUFS7, NDUFS8, NDUFV1, NDUFV1-DT, NDUFV2-AS1, NDUFV3, NEB, NECAB3, NECAP1, NECAP2, NECTIN2, NECTIN3, NEDD8, NEDD8-MDP1, NEIL1, NEIL3, NEK1, NEK10, NEK11, NEK2, NEK2-DT, NEK4,
NEK5, NEK6, NEK7, NEK9, NELFA, NELFB, NELFE, NEMF, NEMP1, NEO1, NEPRO-AS1, NETO1, NETO2, NEU1, NEURL2, NEURL4, NF1, NF1P6, NF2, NFASC, NFAT5, NFATC2IP, NFATC3, NFE2L1, NFE2L1-DT,
NFE2L2, NFIC, NFKB1, NFKB2, NFKBIA, NFKBIB, NFKBID, NFKBIL1, NFRKB, NFS1, NFX1, NFXL1, NFYA, NFYB, NFYC, NGDN, NGLY1, NGRN, NHEJ1, NHLRC2, NHLRC3, NHP2, NICN1, NID2, NIF3L1,
NIFK, NIFK-AS1, NIP7, NIPA2, NIPBL, NIPSNAP1, NIPSNAP2, NISCH, NIT1, NIT2, NKAIN4, NKAP, NKAPD1, NKAPP1, NKIRAS1, NKIRAS2, NKTR, NKX2-3, NLE1, NLGN2, NMB, NMD3, NME1, NME1-NME2, NME1P1,
NME2, NME6, NME7, NMNAT1, NMRAL1, NMT1, NOA1, NOAZFP, NOB1, NOC2L, NOC2LP1, NOC3L, NOC4L, NOL10, NOL11, NOL12, NOL6, NOL7, NOL8, NOL9, NOLC1, NOM1, NOP10, NOP14, NOP16,
NOP2, NOP53, NOP56, NOP58, NOP9, NOPCHAP1, NORAD, NOS1, NOS3, NOSIP, NOXA1, NOXO1, NPAT, NPC1, NPC2, NPDC1, NPEPPS, NPHP1, NPIPB2, NPLOC4, NPM1, NPM3, NPR3, NPRL2, NPRL3,
NPTN, NPW, NQO1-AS1, NQO1-DT, NR1D1, NR1H2, NR1H3, NR2C1, NR2C2, NR2C2AP, NR2F1-AS1, NR2F2, NR2F2-AS1, NR6A1, NRAV, NRBF2, NRBP1, NRDC, NRDE2, NRF1, NRG1, NRL, NRM, NRP1, NRP2,
NRROS, NRSN2, NRXN1, NSA2, NSD3, NSDHL, NSFL1C, NSL1, NSMCE1, NSMCE1-DT, NSMCE2, NSMCE3, NSMCE4A, NSRP1, NSUN2, NSUN3, NSUN4, NSUN5, NSUN6, NT5C, NT5C2, NT5C3A, NT5C3B, NTAN1, NTHL1,
NTM, NTMT1, NTPCR, NTSR1, NUB1, NUBP1, NUBP2, NUBPL, NUCB1, NUCB1-AS1, NUCKS1, NUCLEOLIN, NUDC, NUDCD1, NUDCD2, NUDCD3, NUDT1, NUDT13, NUDT15, NUDT16, NUDT16-DT, NUDT16L1, NUDT21, NUDT22, NUDT5,
NUDT6, NUDT7, NUDT9, NUF2, NUFIP1, NUFIP2, NUMA1, NUMA1-AS1, NUMBL, NUP107, NUP133, NUP153, NUP155, NUP160, NUP188, NUP205, NUP214, NUP35, NUP37, NUP42, NUP43, NUP50, NUP50-DT, NUP54, NUP58,
NUP62, NUP85, NUP88, NUP93, NUP93-DT, NUP98, NUS1, NUSAP1, NUTF2, NUTM1, NUTM2A-AS1, NUTM2B-AS1, NVL, NXF1, NXT1, NXT2, OARD1, OASL2P, OAZ1, OAZ3, OBI1, OCEL1, OCIAD1, OCRL, ODAD3,
ODC1, ODF1, ODF2, ODF2L, ODR4, OGA, OGDH, OGFOD1, OGFOD2, OGFOD3, OIP5, OIP5-AS1, OPA1, OPA3, OPTN, OR10A3, OR10C1, OR10G3, OR4A18P, OR4A5, OR52E5, OR52H2P, OR5M12P, OR7E14P, OR8K1,
OR8K3, ORC1, ORC2, ORC3, ORC4, ORC5, ORC6, ORMDL1, ORMDL2, ORMDL3, OS9, OSBPL11, OSBPL7, OSBPL8, OSBPL9, OSCAR, OSCP1, OSER1, OSER1-DT, OSGEP, OSGEPL1, OSGEPL1-AS1, OST4, OSTC, OTOP2,
OTUB1, OTUD3, OTUD4, OTUD5, OTUD6B, OTUD6B-AS1, OTUD7B, OTULIN, OTULIN-DT, OXA1L, OXA1L-DT, OXLD1, OXNAD1, OXSM, OXSR1, P2RY11, P3H1, P3H4, P4HA1, P4HB, P4HTM, PA2G4, PAAF1, PABIR1, PABIR2,
PABPC1, PABPN1, PACC1, PACRG, PACRGL, PAF1, PAFAH1B2, PAFAH2, PAGR1, PAICS, PAIP1, PAIP2, PAK1IP1, PAK2, PAK4, PALB2, PALS1, PAM16, PAN2, PANK2, PANK3, PANK4, PAPOLA, PAPOLG, PAPSS1,
PAQR3, PARD6B, PARG, PARGP1, PARK7, PARL, PARN, PARP1, PARP10, PARP2, PARP3, PARP4, PARP6, PARPBP, PARS2, PART1, PASK, PATJ, PATZ1, PAWR, PAWRP1, PAX1, PAXBP1, PAXBP1-AS1, PAXIP1,
PBK, PBLD, PBRM1, PBX1, PBX2, PBXIP1, PC, PCAT7, PCBD2, PCBP1, PCBP1-AS1, PCBP2, PCCA, PCCB, PCDH1, PCDHB17P, PCED1A, PCED1B, PCED1B-AS1, PCGF1, PCGF3-AS1, PCGF6, PCID2, PCIF1, PCK1,
PCK2, PCLAF, PCLO, PCM1, PCMT1, PCMTD1, PCNA, PCNP, PCNT, PCNX3, PCNX4, PCNX4-DT, PCSK6, PCSK6-AS1, PCSK7, PCTP, PCYOX1L, PCYT1A, PCYT2, PDAP1, PDCD10, PDCD11, PDCD2, PDCD5, PDCD6,
PDCD6IP, PDCD7, PDCL, PDCL3, PDE6D, PDE7A, PDE7B-AS1, PDF, PDGFRA, PDGFRB, PDHA1, PDHB, PDHX, PDIA3, PDIA4, PDIA5, PDIK1L, PDK1, PDK2, PDLIM7, PDPK1, PDPR, PDPR2P, PDRG1, PDS5A,
PDSS1, PDSS2, PDXDC1, PDXK, PDZD11, PDZD8, PEA15, PEAK1, PEBP1, PEDS1, PEDS1-UBE2V1, PEF1, PELI1, PELP1, PELP1-DT, PEMT, PEPD, PER1, PES1, PET100, PET117, PEX1, PEX10, PEX11A, PEX11B,
PEX12, PEX13, PEX14, PEX16, PEX19, PEX2, PEX26, PEX3, PEX39, PEX6, PEX7, PF4, PFAS, PFDN1, PFDN2, PFDN4, PFDN5, PFDN6, PFKFB3, PFKFB3-AS1, PFKL, PFKM, PFKP, PFN4, PGAM1,
PGAM5, PGAP2, PGAP3, PGAP4, PGBD1, PGBD2, PGBD4, PGD, PGGT1B, PGK1, PGLS, PGLS-DT, PGM2, PGM2L1, PGP, PGPEP1, PGRMC2, PGS1, PHACTR2, PHACTR4, PHAF1, PHAX, PHB1, PHB2, PHC1,
PHF1, PHF12, PHF13, PHF14, PHF19, PHF20L1, PHF21A, PHF21B, PHF23, PHF5A, PHF6, PHF7, PHF8, PHGR1, PHIP, PHKA2, PHKB, PHKG2, PHLDB3, PHLPP1, PHLPP2, PHOSPHO2, PHPT1, PHRF1, PHTF1,
PHTF2, PHYHD1, PHYHIP, PI4K2A, PI4KA, PI4KB, PIAS1, PIAS3, PIAS4, PIBF1, PICART1, PICK1, PIDD1, PIERCE1, PIERCE2, PIF1, PIGA, PIGB, PIGBOS1, PIGC, PIGF, PIGG, PIGH, PIGK, PIGL,
PIGM, PIGN, PIGO, PIGO-AS1, PIGP, PIGQ, PIGS, PIGT, PIGU, PIGV, PIGW, PIGX, PIH1D1, PIH1D2, PIK3C2A, PIK3C3, PIK3CA, PIK3CA-DT, PIK3CG, PIK3R4, PIKFYVE, PIM1, PIMREG, PIN1, PIN1-DT,
PIN4, PINK1, PINX1, PIP4K2C, PIP5K1A, PIP5KL1, PIPOX, PISD, PITHD1, PITPNA-AS1, PITPNB, PITPNC1, PITRM1, PITX1, PITX1-AS1, PIWIL1, PJA2, PJVK, PKIB, PKIG, PKMYT1, PKN2, PLA1A, PLA2G15, PLA2G6,
PLAA, PLAGL2, PLAUR, PLCB2, PLCB4, PLCD3, PLCG1, PLD1, PLD3, PLEC, PLEKHA1, PLEKHA4, PLEKHA5, PLEKHA7, PLEKHA8, PLEKHB1, PLEKHB2, PLEKHF2, PLEKHG2, PLEKHG4, PLEKHH3, PLEKHJ1, PLEKHM3, PLGRKT, PLK1,
PLK4, PLOD3, PLPBP, PLPP6, PLPP7, PLRG1, PLS1, PLS1P1, PLS3-AS1, PLSCR1, PLSCR4, PLXDC1, PLXND1, PMEL, PMF1, PMF1-BGLAP, PMP22, PMPCA, PMPCB, PMS1, PMS2, PMS2CL, PMS2P3, PMS2P4, PNISR,
PNKD, PNKP, PNMA2, PNMA8A, PNN, PNO1, PNPLA1, PNPLA4, PNPLA6, PNPLA8, PNPO, PNPT1, PNRC2, POC1A, POC5, POFUT1, POFUT2, POFUT4, POGLUT2, POGZ, POLA1, POLA2, POLB, POLD1, POLD2,
POLD3, POLD4, POLDIP2, POLDIP3, POLE, POLE2, POLE3, POLE4, POLG, POLG-DT, POLG2, POLH, POLK, POLL, POLM, POLN, POLQ, POLR1A, POLR1B, POLR1C, POLR1E, POLR1F, POLR1G, POLR1H, POLR1HASP,
POLR2B, POLR2C, POLR2D, POLR2E, POLR2F, POLR2G, POLR2H, POLR2I, POLR2J, POLR2J2, POLR2J2-UPK3BL1, POLR2J3-UPK3BL2, POLR2J4, POLR2K, POLR2L, POLR2M, POLR3A, POLR3B, POLR3C, POLR3D, POLR3E, POLR3F, POLR3G, POLR3K, POLRMT,
POM121, POM121C, POM121L2, POMGNT1, POMGNT2, POMK, POMP, POMT1, POMT2, POMZP3, POP1, POP4, POP5, POP7, POR, POT1, POU2F1, POU2F2, POU2F3, PPA1, PPA2, PPAN, PPAN-P2RY11, PPARD, PPAT,
PPCDC, PPCS, PPFIA1, PPFIA2, PPHLN1, PPIB, PPID, PPIE, PPIEL, PPIF, PPIG, PPIH, PPIL2, PPIL3, PPIL4, PPIP5K2, PPM1B, PPM1D, PPM1H, PPM1J, PPM1L, PPME1, PPOX, PPP1CA, PPP1R10,
PPP1R11, PPP1R12A, PPP1R12B, PPP1R12C, PPP1R13L, PPP1R14B, PPP1R14B-AS1, PPP1R15B, PPP1R16A, PPP1R21, PPP1R35, PPP1R37, PPP1R3C, PPP1R3F, PPP1R7, PPP1R8, PPP2CA, PPP2CB, PPP2R1A, PPP2R1B, PPP2R2B, PPP2R2B-IT1, PPP2R2D, PPP2R3B, PPP2R3C,
PPP2R5A, PPP2R5B, PPP2R5C, PPP2R5E, PPP3CB, PPP3CB-AS1, PPP3R1, PPP4C, PPP4R3A, PPP4R3B, PPP4R3B-DT, PPP5C, PPP5D1P, PPP6C, PPP6R1, PPP6R2, PPP6R3, PPRC1, PPT1, PPT2, PPT2-EGFL8, PPWD1, PRADC1, PRAF2, PRANCR,
PRC1, PRCC, PRCP, PRDM10, PRDM11, PRDM15, PRDM16, PRDM4, PRDM9, PRDX3, PRDX4, PRDX5, PRDX6, PREB, PRECSIT, PRELID1, PREPL, PRH1, PRH1-PRR4, PRIM1, PRIM2, PRKAA1, PRKAB1, PRKAB1-AS1, PRKAB2,
PRKAG1, PRKAG3, PRKAR1A, PRKAR1B, PRKAR2A, PRKAR2A-AS1, PRKAR2B, PRKCA, PRKCE, PRKCH-AS1, PRKCI, PRKCSH, PRKCZ, PRKDC, PRKN, PRKRA, PRKRIP1, PRMT1, PRMT3, PRMT5, PRMT5-DT, PRMT6, PRMT7, PRMT9, PRORP,
PROSER1, PROSER2, PROSER3, PROX1, PROX1-AS1, PRP4K, PRPF18, PRPF19, PRPF3, PRPF31, PRPF38A, PRPF38B, PRPF39, PRPF39-DT, PRPF4, PRPF40A, PRPF40B, PRPF6, PRPF8, PRPS1, PRPSAP1, PRPSAP2, PRR11, PRR12, PRR13,
PRR14, PRR14L, PRR3, PRR4, PRRC1, PRRC2A, PRRC2B, PRRC2C, PRRG2, PRRT1, PRRT3-AS1, PRSS27, PRSS30P, PRSS35, PRSS51, PRUNE1, PSCA, PSD, PSEN1, PSENEN, PSKH1, PSMA1, PSMA2, PSMA3, PSMA3-AS1,
PSMA4, PSMA5, PSMA6, PSMA7, PSMB1, PSMB10, PSMB3, PSMB4, PSMB5, PSMB6, PSMB7, PSMC1, PSMC1P2, PSMC2, PSMC3, PSMC3IP, PSMC4, PSMC5, PSMC6, PSMD1, PSMD10, PSMD11, PSMD12, PSMD13, PSMD14,
PSMD14-DT, PSMD2, PSMD3, PSMD4, PSMD5, PSMD6, PSMD6-AS1, PSMD7, PSMD7-DT, PSMD8, PSMD9, PSME1, PSME2, PSME3, PSME3IP1, PSME4, PSMF1, PSMG1, PSMG2, PSMG3, PSMG3-AS1, PSMG4, PSPC1, PSPH, PSPN,
PSRC1, PSTK, PTBP1, PTCD1, PTCD2, PTCD3, PTCH1, PTDSS2, PTEN, PTGES2, PTGES2-DT, PTGES3, PTGES3L, PTGES3L-AARSD1, PTH1R, PTK2, PTK2B, PTK6, PTMA, PTOV1, PTOV1-AS1, PTPA, PTPDC1, PTPMT1, PTPN1,
PTPN11, PTPN12, PTPN13, PTPN18, PTPN2, PTPN21, PTPN23, PTPN23-DT, PTPN4, PTPRA, PTPRG, PTPRG-AS1, PTPRQ, PTRH1, PTRH2, PTRHD1, PTS, PUF60, PUM2, PUM3, PURA, PURB, PURG, PUS1, PUS10,
PUS3, PVR, PWP1, PWWP2A, PXMP2, PXMP4, PXN-AS1, PXT1, PYCR2, PYCR3, PYGB, PYGO2, PYM1, PYROXD1, PYURF, QARS1, QDPR, QPCTL, QRICH1, QRICH2, QRSL1, QSOX1, QSOX2, QTRT1, QTRT2,
R3HCC1, R3HCC1L, R3HDM1, RAB11A, RAB11B, RAB11B-AS1, RAB11FIP2, RAB11FIP5, RAB12, RAB13, RAB14, RAB18, RAB1A, RAB1B, RAB21, RAB22A, RAB23, RAB24, RAB25, RAB27A, RAB28, RAB29, RAB2A, RAB2B, RAB30,
RAB30-DT, RAB33B, RAB33B-AS1, RAB35, RAB3C, RAB3GAP1, RAB3IL1, RAB40C, RAB4B, RAB5A, RAB5B, RAB5C, RAB5IF, RAB6A, RAB7A, RAB8A, RAB8B, RABAC1, RABEP1, RABEP2, RABGAP1L, RABGAP1L-DT, RABGEF1, RABGGTA, RABGGTB,
RABIF, RABL2A, RABL2B, RABL3, RABL6, RAC3, RACGAP1, RACK1, RAD1, RAD17, RAD18, RAD21, RAD23A, RAD23B, RAD50, RAD51, RAD51-AS1, RAD51AP1, RAD51B, RAD51C, RAD51D, RAD52, RAD54B, RAD54L, RAD9A,
RAD9B, RAE1, RAF1, RAG1, RAG2, RALA, RALBP1, RALGAPA1, RALGAPA2, RALGAPB, RALGDS, RALY, RALYL, RAMAC, RAMACL, RAMP1, RANBP1, RANBP10, RANBP17, RANBP2, RANBP3, RANBP3-DT, RANBP6, RANGAP1, RAP1A,
RAP2A, RAP2C, RAP2C-AS1, RAPGEF3, RAPGEF6, RARB, RARS1, RARS2, RASA1, RASAL2, RASGEF1A, RASGEF1B, RASGRP2, RASL10A, RASSF1-AS1, RASSF8, RAVER1, RB1, RB1CC1, RBAK, RBAK-RBAKDN, RBBP4, RBBP5, RBBP8, RBBP9,
RBCK1, RBFA, RBIS, RBKS, RBL1, RBL2, RBM10, RBM12, RBM12B, RBM12B-DT, RBM14, RBM14-RBM4, RBM15, RBM15-AS1, RBM15B, RBM17, RBM18, RBM19, RBM20, RBM22, RBM25, RBM26, RBM26-AS1, RBM27, RBM27-POU4F3,
RBM28, RBM3, RBM33, RBM33-DT, RBM34, RBM39, RBM4, RBM41, RBM42, RBM45, RBM47, RBM48, RBM4B, RBM5, RBM6, RBM7, RBM8A, RBMX2, RBPJ, RBPMS, RBSN, RBX1, RC3H1, RC3H1-DT, RC3H2,
RCAN1, RCBTB1, RCC1, RCC1L, RCC2, RCCD1, RCE1, RCHY1, RCOR1, RDH10, RDH11, RDH14, RDM1, RDM1P5, RECQL, RECQL4, RECQL5, RELA, RELCH, REM1, REPIN1, RER1, RERE, RETREG2, RETREG3,
RETSAT, REV1, REX1BD, REXO1, REXO2, REXO4, REXO5, RFC1, RFC2, RFC3, RFC4, RFC5, RFK, RFNG, RFT1, RFWD3, RFX1, RFX2, RFX3, RFX5, RFX7, RFXANK, RGL1, RGL2, RGMB,
RGP1, RGR, RGS14, RGS2, RGS3, RGS5, RHBDD1, RHBDD3, RHCE, RHEBL1, RHNO1, RHOA, RHOC, RHOD, RHOT1, RHOT2, RHPN1-AS1, RIBC1, RIC3, RIC3-DT, RIC8A, RIC8B, RICTOR, RIDA, RIF1,
RIGI, RILPL1, RIMOC1, RING1, RINT1, RIOK1, RIOK2, RIOK3, RIPOR1, RITA1, RLF, RLIG1, RLIM, RMC1, RMDN1, RMDN3, RMI1, RMI2, RMND1, RMND5B, RMP24, RMP64, RMRP, RN7SKP114, RN7SKP175,
RN7SKP226, RN7SKP286, RN7SKP80, RN7SL1, RN7SL341P, RN7SL351P, RN7SL352P, RN7SL382P, RN7SL38P, RN7SL442P, RN7SL521P, RN7SL549P, RN7SL736P, RN7SL75P, RN7SL786P, RN7SL832P, RN7SL868P, RNA5SP21, RNA5SP236, RNA5SP244, RNA5SP279, RNA5SP283, RNA5SP308, RNA5SP443, RNA5SP448,
RNA5SP62, RNASE11, RNASEH1, RNASEH1-DT, RNASEH2A, RNASEH2B, RNASEH2C, RNASEK, RNASEK-C17orf49, RNF10, RNF103, RNF103-CHMP3, RNF111, RNF113A, RNF114, RNF115, RNF121, RNF123, RNF126, RNF130, RNF139, RNF139-DT, RNF141, RNF144A, RNF146,
RNF157, RNF166, RNF167, RNF168, RNF181, RNF185, RNF187, RNF20, RNF213-AS1, RNF214, RNF215, RNF216, RNF216P1, RNF220, RNF25, RNF26, RNF31, RNF34, RNF38, RNF4, RNF40, RNF43, RNF6, RNF7, RNF8,
RNFT1, RNFT1-DT, RNFT2, RNGTT, RNH1, RNMT, RNPC3, RNPC3-DT, RNPEP, RNPS1, RNU1-1, RNU1-108P, RNU1-2, RNU1-94P, RNU12, RNU2-17P, RNU2-18P, RNU4-30P, RNU4-50P, RNU4-74P, RNU6-1026P, RNU6-1143P, RNU6-1147P, RNU6-118P, RNU6-1205P,
RNU6-1276P, RNU6-2, RNU6-213P, RNU6-239P, RNU6-250P, RNU6-392P, RNU6-430P, RNU6-526P, RNU6-717P, RNU6-792P, RNU6-8, RNU6-808P, RNU6-847P, RNU6-9, RNU6-91P, RNU6-92P, RNU6-945P, RNU6ATAC, RNU7-123P, RNU7-18P, RNU7-27P, RNU7-8P, RNVU1-21, RNVU1-2A, RNY4
